NPHP complex
Homo sapiens, HGNC gene groups

References: PMID:21422230, PMID:28846093, PMID:26540106.

Identifier: HGNC group 1546

Members (3):
- NPHP1 (nephrocystin 1)
- NPHP4 (nephrocystin 4)
- RPGRIP1L (RPGRIP1 like)
